Organism: Homo sapiens
Source: Harmonizome dataset HMDB Metabolites of Enzymes
Set type: metabolite
Association: protein-metabolite associations by manual literature curation
Measurement: association by literature curation

Genes (34):
LPL, CPT1B, PLB1, DGAT2, CEL, APOC3, LIPF, MTTP, APOE, PNPLA4, DGAT1, SLC27A1, LIPE, PNLIPRP1, P4HB, APOA4, MOGAT1, MOGAT3, CES1, PNLIP, MGLL, APOB, CETP, LIPG, APOA1,
PNLIPRP2, LIPA, CPT1A, PNPLA3, LIPC, MOGAT2, CD36, CPT2, APOA5

Set: TG(22:1(13Z)/16:1(9Z)/22:6(4Z,7Z,10Z,13Z,16Z,19Z))
Link: http://www.hmdb.ca/metabolites/HMDB51559
